Organism: Mus musculus
Source: Rat Genome Database disease ontology annotations
Further genes annotated only to more specific terms: 1832
Evidence codes: IGI genetic interaction; ISO sequence orthology

Genes annotated directly (11):
- Nmnat1 (nicotinamide nucleotide adenylyltransferase 1): ISO from ClinVar PMID:20301475
- Taldo1 (transaldolase 1): ISO PMID:11283793
- Acat1 (acetyl-Coenzyme A acetyltransferase 1): ISO PMID:7617578
- Khk (ketohexokinase): IGI PMID:29534502
- Oxct1 (3-oxoacid CoA transferase 1): ISO PMID:8844009
- Idua (iduronidase, alpha-L): ISO from ClinVar PMID:11735025
- Sgsh (N-sulfoglucosamine sulfohydrolase (sulfamidase)): ISO from ClinVar PMID:25741868
- Prkag3 (protein kinase, AMP-activated, gamma 3 non-catalytic subunit): ISO from CTD PMID:10818001
- Mpi (mannose phosphate isomerase): ISO PMID:9525984
- Tpi1 (triosephosphate isomerase 1): ISO PMID:9338582
- Naa15 (N(alpha)-acetyltransferase 15, NatA auxiliary subunit): ISO from ClinVar PMID:25741868

Disease: carbohydrate metabolic disorder
An inherited metabolic disorder that affect the catabolism and anabolism of carbohydrates.
Identifier: DOID:2978
Synonyms: carbohydrate metabolism, inborn error; carbohydrate metabolism, inborn errors; disorder of carbohydrate transport and metabolism; inborn carbohydrate metabolism disorder; inborn errors of carbohydrate metabolism
Parent terms: is a inherited metabolic disorder
Child terms with annotated genes: PHGDH deficiency (1); glycogen metabolism disorder (37); Ogden syndrome (1); glycerol kinase deficiency (1); congenital disorder of deglycosylation (2); isolated glycolic aciduria (1); pentosuria (1); D-glyceric aciduria (1); congenital sucrase-isomaltase deficiency (1); congenital lactase deficiency (1); lactose intolerance (14); mucopolysaccharidosis (26); fucosidosis (2); glucosephosphate dehydrogenase deficiency (8); primary hyperoxaluria (5); glycoproteinosis (9); pyruvate decarboxylase deficiency (8); pyruvate carboxylase deficiency disease (2); glucose metabolism disease (1644); fructose-1,6-bisphosphatase deficiency (2); congenital disorder of glycosylation (78); multiple carboxylase deficiency (3); Transaldolase Deficiency (1); Fructose Metabolism, Inborn Errors (4); Trehalase Deficiency (1); Pyruvate Metabolism, Inborn Errors (83); Phosphoenolpyruvate Carboxykinase Deficiency (2); Mannosidase Deficiency Diseases (3); Ribose 5-Phosphate Isomerase Deficiency (1); galactosemia (9)
